Organism: Sus scrofa
Source: Gene Ontology annotations
Aspect: biological process
Evidence codes: IEA electronic annotation; ISS sequence or structural similarity

Genes annotated directly (3):
- VDR: involved in, ISS; IEA
- NCOA3 (nuclear receptor coactivator 3): involved in, IEA
- PIM1 (Pim-1 proto-oncogene, serine/threonine kinase): involved in, IEA

GO term: vitamin D receptor signaling pathway
A nuclear receptor-mediated signaling pathway initiated by vitamin D binding to an intracellular receptor of the nuclear receptor protein family, and ending with regulation of a downstream cellular process, e.g. transcription.
Identifier: GO:0070561
Synonyms: intracellular vitamin D receptor signaling pathway; nuclear receptor-mediated vitamin D signaling pathway; VDR signaling pathway; vitamin D receptor signalling pathway
Parent terms: is a hormone-mediated signaling pathway; is a nuclear receptor-mediated signaling pathway; part of cellular response to vitamin D
